GO term: mononuclear cell differentiation
Species: Canis lupus familiaris
Database: Gene Ontology annotations
Description: The process in which a relatively unspecialized cell acquires the specialized features of a mononuclear cell.
Identifier: GO:1903131
Parent terms: is a leukocyte differentiation
Child terms with annotated genes: lymphocyte differentiation (101); monocyte differentiation (5); macrophage differentiation (15); dendritic cell differentiation (10)
Aspect: biological process
Evidence codes: IEA electronic annotation

Genes annotated directly (1):
- AXL (AXL receptor tyrosine kinase): involved in, IEA

Further genes annotated to more specific terms (122):
- A0A8I3P6P0
- A0A8I3Q4C9
- ADGRG3 (adhesion G protein-coupled receptor G3)
- AIRE (autoimmune regulator)
- ANXA1 (annexin A1)
- ARID3C (AT-rich interaction domain 3C)
- ASCL2 (achaete-scute family bHLH transcription factor 2)
- ATF2 (activating transcription factor 2)
- ATM (ATM serine/threonine kinase)
- ATP11C (ATPase phospholipid transporting 11C)
- BATF (basic leucine zipper ATF-like transcription factor)
- BATF3 (basic leucine zipper ATF-like transcription factor 3)
- BMP4 (bone morphogenetic protein 4)
- C17orf99
- CAMK4 (calcium/calmodulin dependent protein kinase IV)
- CCR7 (C-C motif chemokine receptor 7)
- CD28 (CD28 molecule)
- CD3D (CD3 delta subunit of T-cell receptor complex)
- CD3E (CD3 epsilon subunit of T-cell receptor complex)
- CD3G (CD3 gamma subunit of T-cell receptor complex)
- CD4 (CD4 molecule)
- CD79A (CD79a molecule)
- CD79B (CD79b molecule)
- CD8A (CD8 subunit alpha)
- CEBPG (CCAAT enhancer binding protein gamma)
- CHD7 (chromodomain helicase DNA binding protein 7)
- CSF2 (colony stimulating factor 2)
- CSF3 (colony stimulating factor 3)
- CTSV (cathepsin V)
- DCSTAMP (dendrocyte expressed seven transmembrane protein)
- DHRS2 (dehydrogenase/reductase 2)
- DLL4 (delta like canonical Notch ligand 4)
- DOCK10 (dedicator of cytokinesis 10)
- DOCK11 (dedicator of cytokinesis 11)
- ENTPD7 (ectonucleoside triphosphate diphosphohydrolase 7)
- EOMES (eomesodermin)
- F2RL1 (F2R like trypsin receptor 1)
- FADD (Fas associated via death domain)
- FCER1G (Fc epsilon receptor Ig)
- FLT3 (fms related receptor tyrosine kinase 3)
- FLT3LG (fms related receptor tyrosine kinase 3 ligand)
- FNIP1 (folliculin interacting protein 1)
- FOXN1 (forkhead box N1)
- FOXP3 (forkhead box P3)
- GAS6 (growth arrest specific 6)
- GATA3 (GATA binding protein 3)
- GLI3 (GLI family zinc finger 3)
- GPR183 (G protein-coupled receptor 183)
- GPS2 (G protein pathway suppressor 2)
- HMGB1 (high mobility group box 1)
- ICOS (inducible T cell costimulator)
- IFNG (interferon gamma)
- IKZF1 (IKAROS family zinc finger 1)
- IKZF3 (IKAROS family zinc finger 3)
- IL12B (interleukin 12B)
- IL15 (interleukin 15)
- IL21 (interleukin 21)
- IL31RA (interleukin 31 receptor A)
- IL33 (interleukin 33)
- IL6 (interleukin 6)
- IRF2BP2 (interferon regulatory factor 2 binding protein 2)
- ITK (IL2 inducible T cell kinase)
- JAG2 (jagged canonical Notch ligand 2)
- KAT7 (lysine acetyltransferase 7)
- KIT (KIT proto-oncogene, receptor tyrosine kinase)
- KMT2A (lysine methyltransferase 2A)
- LCK (LCK proto-oncogene, Src family tyrosine kinase)
- LEP (leptin)
- LEPR (leptin receptor)
- LFNG (LFNG O-fucosylpeptide 3-beta-N-acetylglucosaminyltransferase)
- LMBR1L (limb development membrane protein 1 like)
- LRRC8A (leucine rich repeat containing 8 VRAC subunit A)
- LY6D (lymphocyte antigen 6 family member D)
- LY9 (lymphocyte antigen 9)
- MEN1 (menin 1)
- MTOR (mechanistic target of rapamycin kinase)
- MYH9 (myosin heavy chain 9)
- NFKBIZ (NFKB inhibitor zeta)
- NOTCH2 (notch receptor 2)
- NR3C1 (nuclear receptor subfamily 3 group C member 1)
- NRROS (negative regulator of reactive oxygen species)
- PBX1 (PBX homeobox 1)
- PDP2 (pyruvate dehydrogenase phosphatase catalytic subunit 2)
- PIR (pirin)
- PLCG2 (phospholipase C gamma 2)
- PRR7 (proline rich 7, synaptic)
- PTK2B (protein tyrosine kinase 2 beta)
- PTPRC (protein tyrosine phosphatase receptor type C)
- QKI (QKI, KH domain containing RNA binding)
- RAG1 (recombination activating 1)
- RAG2 (recombination activating 2)
- RELB (RELB proto-oncogene, NF-kB subunit)
- RHOH (ras homolog family member H)
- RSAD2 (radical S-adenosyl methionine domain containing 2)
- SCART1
- SEMA4A (semaphorin 4A)
- SLAMF1 (signaling lymphocytic activation molecule family member 1)
- SLC39A7 (solute carrier family 39 member 7)
- SMC2 (structural maintenance of chromosomes 2)
- SOX4 (SRY-box transcription factor 4)
- SPI1 (Spi-1 proto-oncogene)
- ST3GAL1 (ST3 beta-galactoside alpha-2,3-sialyltransferase 1)
- STAT4 (signal transducer and activator of transcription 4)
- TBX21 (T-box transcription factor 21)
- TGFB1 (transforming growth factor beta 1)
- THEMIS (thymocyte selection associated)
- TMEM98 (transmembrane protein 98)
- TNFSF8 (TNF superfamily member 8)
- TOP2B (DNA topoisomerase II beta)
- TOX (thymocyte selection associated high mobility group box)
- TPD52 (tumor protein D52)
- TRAF3IP2 (TRAF3 interacting protein 2)
- UCP2 (uncoupling protein 2)
- USP44 (ubiquitin specific peptidase 44)
- VEGFA (vascular endothelial growth factor A)
- VPS54 (VPS54 subunit of GARP complex)
- YY1 (YY1 transcription factor)
- ZAP70 (zeta chain of T cell receptor associated protein kinase 70)
- ZBTB46 (zinc finger and BTB domain containing 46)
- ZBTB7A (zinc finger and BTB domain containing 7A)
- ZBTB7B (zinc finger and BTB domain containing 7B)
- ZFP36L1 (ZFP36 ring finger protein like 1)
